Organism: Xenopus laevis
Source: Alliance of Genome Resources disease annotations
Evidence codes: IEA electronic annotation

Associated genes (2):
- crb2.L (crumbs 2, cell polarity complex component L homeolog): implicated via orthology, IEA based on CRB2 (Hsa)
- crb2.S (crumbs 2, cell polarity complex component S homeolog): implicated via orthology, IEA based on CRB2 (Hsa)

Disease: ventriculomegaly - cystic kidney disease
A syndrome characterized by onset in utero of dilated cerebral ventricles and microscopic renal tubular cysts that has material basis in homozygous or compound heterozygous mutation in the CRB2 gene on chromosome 9q33.3.
Identifier: DOID:0111625
Synonyms: congenital nephrosis-cerebral ventriculomegaly syndrome; cystic kidney disease with ventriculomegaly; VMCKD
Parent terms: is a autosomal recessive disease; is a hydrocephalus; is a syndrome; is a cystic kidney disease; is a Ventriculomegaly
